Organism: Mus musculus (genes given as human orthologs)
Source: Harmonizome dataset MPO Gene-Phenotype Associations
Set type: phenotype
Association: gene-phenotype associations from phenotyping studies of knockout mice
Measurement: association by various assays depending on phenotype

Genes (8):
- AGFG1 (ArfGAP with FG repeats 1)
- CADM1 (cell adhesion molecule 1)
- DPY19L2 (dpy-19 like 2)
- DYNLT2 (dynein light chain Tctex-type 2)
- ING2 (inhibitor of growth family member 2)
- NEURL1 (neuralized E3 ubiquitin protein ligase 1)
- PLA2G3 (phospholipase A2 group III)
- PPP1CC (protein phosphatase 1 catalytic subunit gamma)

Gene list: multiflagellated sperm
presence of more than one sperm flagellum, displaying either one common origin from the sperm head or multiple origins from the same sperm head (Mammalian Phenotype Ontology, MP_0009839)
Link: http://www.informatics.jax.org/searches/Phat.cgi?id=MP:0009839
